Organism: Drosophila melanogaster
Source: Gene Ontology annotations
Aspect: biological process
Evidence codes: IBA biological aspect of ancestor; IDA direct assay; IEA electronic annotation; IMP mutant phenotype; ISS sequence or structural similarity

Genes annotated directly (14):
- Or47b (Odorant receptor 47b): involved in, IMP PMID:31629603
- Orco (Odorant receptor co-receptor): involved in, IMP PMID:18653762
- Obp19a (Odorant-binding protein 19a): involved in, ISS; IBA
- ppk23 (pickpocket 23): involved in, IMP PMID:22438833
- CheB42a (Chemosensory protein B 42a): involved in, IMP PMID:16753571
- Gr68a (Gustatory receptor 68a): involved in, IMP PMID:26083710
- ppk25 (pickpocket 25): involved in, IDA PMID:16129837; IMP PMID:31629603
- Obp69a (Odorant-binding protein 69a): involved in, IMP PMID:29630598
- lush (lush): involved in, IDA PMID:15664171; IMP PMID:15664171; IDA PMID:18585358; IBA
- CG9304 (uncharacterized protein): involved in, IEA
- Tk (Tachykinin): involved in, IMP PMID:26083710
- Or67d (Odorant receptor 67d): involved in, IMP PMID:17392786; IMP PMID:18653762
- Ir84a (Ionotropic receptor 84a): involved in, IMP PMID:31629603
- Snmp1 (Sensory neuron membrane protein 1): involved in, IMP PMID:17943085; IMP PMID:18653762

Genes annotated directly: involved in, ISS (5):
- Obp56d (Odorant-binding protein 56d)
- Obp99a (Odorant-binding protein 99a)
- Obp99b (Odorant-binding protein 99b)
- Obp56a (Odorant-binding protein 56a)
- Obp56h (Odorant-binding protein 56h)

Further genes annotated to more specific terms (14):
CheB38a, CheB38c, CheB42b, CheB42c, Snmp2, CheB74a, CheB53a, CheB93b, CheB98a, ppk29, CheB38b, CheB93a, CheB53b, CheA29a

GO term: response to pheromone
Any process that results in a change in state or activity of a cell or an organism (in terms of movement, secretion, enzyme production, gene expression, etc.) as a result of a pheromone stimulus.
Identifier: GO:0019236
Synonyms: pheromone response
Parent terms: is a response to chemical
Child terms with annotated genes: detection of pheromone (17); cellular response to pheromone (2)
